Disease: Tumor-Associated Vasculature
Species: Homo sapiens
Database: DisGeNET, all sources
UMLS: C1519666
Class: Acquired Abnormality

Score 0.1 to 0.3 (2):
FOLH1 VEGFA

Score below 0.1, mostly text-mined (82):
CD34, ENG, F3, FN1, EGFR, ITGA5, ITGAV, PECAM1, ANPEP, AQP1, FGF2, HSPA5, KDR, PAEP, TNF, AIMP1, CD248, COL18A1, ACTB, AGT, ALCAM, SERPINC1, ATF3, CYLD, DFFB,
EFNB2, EGF, EPHB4, ERBB2, ETV2, FGF13, FLI1, FPR2, HDGF, TNC, IGF1, CCN1, IL2, IL6, IL6R, IL6ST, IL10, IL13, ITGB3, KLRB1, KNG1, MCAM, NGF, GNE, PDGFRB,
SERPINF1, PLAU, PLG, RASGRF1, TRIM27, CXCL12, SOS1, TACR3, MAP3K7, THBS1, CRISP2, NR2C2, UQCRFS1, VIM, RIPK1, AIM2, LRPPRC, VAV3, RALBP1, ARC, CD2AP, EML2, ACKR3, CXCL16, CD276,
ANTXR1, MINDY4, FNDC1, SPZ1, EML5, PRSS55, RAB37
